Organism: Rattus norvegicus
Source: miEAA, GO Annotations indirect mature

microRNAs (23):
rno-let-7a-5p, rno-let-7b-5p, rno-let-7c-5p, rno-let-7d-3p, rno-let-7i-5p, rno-miR-1-3p, rno-miR-129-5p, rno-miR-132-3p, rno-miR-138-5p, rno-miR-139-5p, rno-miR-17-5p, rno-miR-181a-5p, rno-miR-185-5p, rno-miR-199a-5p, rno-miR-223-3p, rno-miR-29a-3p, rno-miR-29b-3p, rno-miR-29c-3p, rno-miR-320-3p, rno-miR-378a-5p, rno-miR-382-5p, rno-miR-542-3p, rno-miR-92a-3p

microRNA set: scaffold protein binding (GO:0097110)
